Organism: Homo sapiens
Source: HGNC gene groups

Members (2):
- BRSK1
- BRSK2

Gene group: BR serine/threonine kinases (BRSK)
References: PMID:18339622.
Identifier: HGNC group 2135
Parent terms: subgroup of CAMK-like family
